GO term: threonine deaminase activity
Species: Xenopus tropicalis
Database: Gene Ontology annotations
Description: Catalysis of the reaction: L-threonine = 2-oxobutanoate + NH4.
Identifier: GO:0004794
Synonyms: L-threonine ammonia-lyase (2-oxobutanoate-forming); L-threonine ammonia-lyase activity; L-threonine deaminase activity; L-threonine dehydratase activity; threonine dehydrase activity
Parent terms: is a ammonia-lyase activity
Aspect: molecular function
Evidence codes: IBA biological aspect of ancestor; IEA electronic annotation

Genes annotated directly (3):
- sds (serine dehydratase): enables, IEA; IBA
- sdsl (serine dehydratase like): enables, IEA; IBA
- XB5822195 (threo-3-hydroxyaspartate ammonia-lyase-like): enables, IBA
